Organism: Homo sapiens
Source: Enrichr library Elsevier Pathway Collection
Set type: genes taking part in a curated pathway
Resource: http://www.transgene.ru/disease-pathways/

Genes (12):
- AR (androgen receptor)
- FN1 (fibronectin 1)
- IGF1 (insulin like growth factor 1)
- IGFBP3 (insulin like growth factor binding protein 3)
- KLK2 (kallikrein related peptidase 2)
- KLK3 (kallikrein related peptidase 3)
- KLK4 (kallikrein related peptidase 4)
- KLK5 (kallikrein related peptidase 5)
- SEMG1 (semenogelin 1)
- SEMG2 (semenogelin 2)
- SERPINA3 (serpin family A member 3)
- SLC39A1 (solute carrier family 39 member 1)

Set: Androgen Receptor/Prostate Specific Antigen Signaling in Prostate Cancer
